# normal meiotic sister chromatid cohesion protection during meiotic anaphase I

Organism: Schizosaccharomyces pombe
Source: PomBase single-locus phenotype annotations

A cellular process phenotype in which the cohesion protection during anaphase of the first meiotic nuclear division is normal.

Genes whose perturbation gives this phenotype (1):
- sgo1 (shugoshin Sgo1): sgo1-VE-CD (fusion_or_chimera, Not assayed or wild type, microscopy) PMID:18716626

Identifier: FYPO:0007994
Parent terms: is a normal meiotic sister chromatid cohesion
